Organism: Mus musculus
Source: MSigDB 2026.2.Mm, Mammalian Phenotype Ontology

Members (8):
Anapc10, Brip1, Cast, Ccl4, Lmx1b, P3h1, Rnf13, Scyl1

Gene set: MP_ABNORMAL_LIMB_POSITION
anomaly in the location or orientation of the limbs on the body relative to other body parts or axes
Exact source: MP:0012000
